# FAM107B

Organism: Homo sapiens
Source: miEAA, miRTarBase mature

microRNAs (17):
hsa-miR-6882-5p, hsa-miR-30a-3p, hsa-miR-6507-5p, hsa-miR-1183, hsa-miR-5197-3p, hsa-miR-5590-3p, hsa-miR-30d-3p, hsa-miR-3942-3p, hsa-miR-142-5p, hsa-miR-30e-3p, hsa-miR-4311, hsa-miR-6507-3p, hsa-miR-759, hsa-miR-26b-5p, hsa-miR-335-3p, hsa-miR-8485, hsa-miR-615-3p
